Cell type: Parietal cells
Species: Homo sapiens
Database: PanglaoDB
Organ: GI tract
Germ layer: Endoderm

Canonical markers (1):
HIP1R

Other markers (13):
AQP4, HDC, ASAP3, SLC12A6, KCNE2, SHH, KCNQ1, CD24, HAMP, PTCH1, PODXL, ATP4B, BMI1
